Transmissible Gastroenteritis, of Swine
Rattus norvegicus, Rat Genome Database disease ontology annotations

A condition of chronic gastroenteritis in adult pigs and fatal gastroenteritis in piglets caused by a CORONAVIRUS.

Identifier: DOID:9008817
Synonyms: Porcine Transmissible Gastroenteritides; Porcine Transmissible Gastroenteritis; Swine Transmissible Gastroenteritides; Swine Transmissible Gastroenteritis
Parent terms: is a Coronavirus infectious disease; is a Swine Diseases
Evidence codes: ISO sequence orthology

Genes annotated directly (1):
- Atp1a1 (ATPase Na+/K+ transporting subunit alpha 1): ISO from CTD PMID:28438630
